Aortic Injuries
Homo sapiens, Rat Genome Database disease ontology annotations

Identifier: DOID:9008752
Synonyms: aorta injury; aortic injury
Parent terms: is a aortic disease; is a Arterial Injury
Evidence codes: ISO sequence orthology

Genes annotated directly (2):
- PCMT1 (protein-L-isoaspartate (D-aspartate) O-methyltransferase): ISO PMID:9188065
- VWF (von Willebrand factor): ISO PMID:2650559
